Organism: Homo sapiens
Source: miEAA, miRPathDB GO Biological process mature

microRNAs (1):
- hsa-miR-943

microRNA set: glycoside metabolic process
